oxidoreductase activity, acting on paired donors, with incorporation or reduction of molecular oxygen
Candidozyma auris, Gene Ontology annotations

Catalysis of an oxidation-reduction (redox) reaction in which hydrogen or electrons are transferred from each of two donors, and molecular oxygen is reduced or incorporated into a donor.

Identifier: GO:0016705
Parent terms: is a oxidoreductase activity
Child terms with annotated genes: 3-demethoxyubiquinol 3-hydroxylase activity (1); 2-oxoglutarate-dependent dioxygenase activity (11); oxidoreductase activity, acting on paired donors, with incorporation or reduction of molecular oxygen, NAD(P)H as one donor, and incorporation of two atoms of oxygen into one donor (1); oxidoreductase activity, acting on paired donors, with incorporation or reduction of molecular oxygen, NAD(P)H as one donor, and incorporation of one atom of oxygen (6); oxidoreductase activity, acting on paired donors, with incorporation or reduction of molecular oxygen, reduced flavin or flavoprotein as one donor, and incorporation of one atom of oxygen (14); oxidoreductase activity, acting on paired donors, with oxidation of a pair of donors resulting in the reduction of molecular oxygen to two molecules of water (7)
Aspect: molecular function
Evidence codes: IEA electronic annotation

Genes annotated directly: enables, IEA (32):
- B9J08_001281
- B9J08_001364
- B9J08_001372
- B9J08_001515
- B9J08_001525
- B9J08_001588
- B9J08_002349
- B9J08_002668
- B9J08_003047
- B9J08_003216
- B9J08_004478
- B9J08_004885
- B9J08_005308
- B9J08_005548
- CJI97_000788
- CJI97_001079
- CJI97_001089
- CJI97_001156
- CJI97_001232
- CJI97_001240
- CJI97_001722
- CJI97_001893
- CJI97_002721
- CJI97_003119
- CJI97_003291
- CJI97_004225
- CJI97_004538
- CJI97_004567
- CJI97_004973
- CJI97_005392
- ERG11 (sterol 14-demethylase)
- ERG5

Further genes annotated to more specific terms (24):
- B9J08_000787
- B9J08_000813
- B9J08_002063
- B9J08_002536
- B9J08_002798
- B9J08_003509
- B9J08_003612
- B9J08_003709
- B9J08_003867
- B9J08_005171
- CJI97_000262
- CJI97_000814
- CJI97_001325
- CJI97_001653
- CJI97_001963
- CJI97_002202
- CJI97_002853
- CJI97_003263
- CJI97_003535
- CJI97_003685
- CJI97_004215
- CJI97_004876
- CJI97_005255
- ERG3 (C-5 sterol desaturase)
